Compound: PIPAMPERONE
Species: Homo sapiens
Database: Probes & Drugs

Targets (42):
- ADRA1A (adrenoceptor alpha 1A): biochemical pActivity 7.18; cellular pActivity 6.4
- ADRA1B (adrenoceptor alpha 1B): antagonist
- ADRA1D (adrenoceptor alpha 1D): antagonist
- ADRA2A (adrenoceptor alpha 2A): antagonist; biochemical pActivity 5.26
- ADRA2B (adrenoceptor alpha 2B): biochemical pActivity 7.46
- ADRA2C (adrenoceptor alpha 2C): biochemical pActivity 6.54
- ADRB1 (adrenoceptor beta 1): biochemical pActivity 5.3
- ADRB2 (adrenoceptor beta 2): biochemical pActivity 5.3
- ARRB1 (arrestin beta 1): biochemical pActivity 6.0
- CACNA1C (calcium voltage-gated channel subunit alpha1 C): biochemical pActivity 5.3
- CCK (cholecystokinin): biochemical pActivity 6.0
- CCKBR (cholecystokinin B receptor): biochemical pActivity 6.0
- CHRM2 (cholinergic receptor muscarinic 2): biochemical pActivity 5.3
- CYSLTR1 (cysteinyl leukotriene receptor 1): biochemical pActivity 6.0
- DRD1 (dopamine receptor D1): antagonist; biochemical pActivity 6.59
- DRD2 (dopamine receptor D2): antagonist; biochemical pActivity 6.94
- DRD3 (dopamine receptor D3): biochemical pActivity 5.75
- DRD4 (dopamine receptor D4): antagonist; biochemical pActivity 8.29
- GABRA1 (gamma-aminobutyric acid type A receptor subunit alpha1): biochemical pActivity 6.0
- HRH1 (histamine receptor H1): antagonist; biochemical pActivity 5.6
- HRH3 (histamine receptor H3): biochemical pActivity 4.66
- HTR1A (5-hydroxytryptamine receptor 1A): antagonist; biochemical pActivity 5.6
- HTR1B (5-hydroxytryptamine receptor 1B): antagonist; biochemical pActivity 6.2
- HTR1D (5-hydroxytryptamine receptor 1D): antagonist; biochemical pActivity 6.8
- HTR1E (5-hydroxytryptamine receptor 1E): biochemical pActivity 5.3
- HTR1F (5-hydroxytryptamine receptor 1F): biochemical pActivity 5.3
- HTR2A (5-hydroxytryptamine receptor 2A): agonist, antagonist; biochemical pActivity 8.3
- HTR2B (5-hydroxytryptamine receptor 2B): biochemical pActivity 7.32
- HTR2C (5-hydroxytryptamine receptor 2C): biochemical pActivity 6.64
- HTR3A (5-hydroxytryptamine receptor 3A): biochemical pActivity 5.3
- HTR7 (5-hydroxytryptamine receptor 7): biochemical pActivity 6.82
- KCNH2 (potassium voltage-gated channel subfamily H member 2): biochemical pActivity 5.72
- NTS (neurotensin): biochemical pActivity 6.0
- OPRD1 (opioid receptor delta 1): biochemical pActivity 6.0
- OPRK1 (opioid receptor kappa 1): biochemical pActivity 6.0
- OPRM1 (opioid receptor mu 1): biochemical pActivity 5.15
- SCN10A (sodium voltage-gated channel alpha subunit 10): biochemical pActivity 5.67
- SIGMAR1 (sigma receptor chaperone 1): biochemical pActivity 7.25
- SLC6A3 (solute carrier family 6 member 3): biochemical pActivity 5.53
- SLC6A4 (solute carrier family 6 member 4): biochemical pActivity 4.8
- TAC1 (tachykinin precursor 1): biochemical pActivity 6.0
- TBXA2R (thromboxane A2 receptor): biochemical pActivity 6.0
